cyclic-nucleotide phosphodiesterase activity
Dictyostelium discoideum, Gene Ontology annotations

Catalysis of the reaction: a nucleoside cyclic phosphate + H2O = a nucleoside phosphate.

Identifier: GO:0004112
Parent terms: is a phosphoric diester hydrolase activity
Child terms with annotated genes: 3',5'-cyclic-nucleotide phosphodiesterase activity (7)
Aspect: molecular function
Evidence codes: IDA direct assay

Genes annotated directly (1):
- calA (hypothetical protein): enables, IDA (has input UniProtKB:P14100) PMID:6259174

Further genes annotated to more specific terms (7):
- pdeE (beta-lactamase domain-containing protein)
- pde3 (cGMP-specific phosphodiesterase)
- pde7 (cAMP phosphodiesterase)
- regA (cAMP phosphodiesterase)
- pdeD (beta-lactamase domain-containing protein)
- pde4 (cAMP-specific phosphodiesterase)
- pdsA (cAMP phosphodiesterase)
